GO term: mitochondrial large ribosomal subunit binding
Species: Canis lupus familiaris
Database: Gene Ontology annotations
Description: Binding to a mitochondrial large ribosomal subunit.
Identifier: GO:0140978
Synonyms: mitochondrial ribosomal large subunit binding
Parent terms: is a ribosomal large subunit binding; is a mitochondrial ribosome binding
Aspect: molecular function
Evidence codes: IBA biological aspect of ancestor; IEA electronic annotation

Genes annotated directly (2):
- MALSU1 (mitochondrial assembly of ribosomal large subunit 1): enables, IBA; IEA
- GTPBP10 (GTP binding protein 10): enables, IEA
